# positive regulation of signal transduction

Organism: Mus musculus
Source: miEAA, miRPathDB GO Biological process mature

microRNAs (10):
mmu-miR-135a-5p mmu-miR-135b-5p mmu-miR-151-3p mmu-miR-186-5p mmu-miR-1a-3p mmu-miR-3073a-3p mmu-miR-378b mmu-miR-466b-5p mmu-miR-466c-5p mmu-miR-466o-5p
